# Endometrial Stromal Sarcoma

Organism: Homo sapiens
Source: Enrichr library DisGeNET
Set type: genes associated with a disease
Resource: https://www.disgenet.org

Genes (44):
- CCND1 (cyclin D1)
- MBTD1 (mbt domain containing 1)
- DES (desmin)
- SUZ12 (SUZ12 polycomb repressive complex 2 subunit)
- CD38 (CD38 molecule)
- CALD1 (caldesmon 1)
- HDAC1 (histone deacetylase 1)
- KIT (KIT proto-oncogene, receptor tyrosine kinase)
- ESR1 (estrogen receptor 1)
- PDGFRB (platelet derived growth factor receptor beta)
- PCLAF (PCNA clamp associated factor)
- TGFBR1 (transforming growth factor beta receptor 1)
- EPC1 (enhancer of polycomb 1)
- ZC3H7A (zinc finger CCCH-type containing 7A)
- JAG1 (jagged canonical Notch ligand 1)
- MEAF6 (MYST/Esa1 associated factor 6)
- AMHR2 (anti-Mullerian hormone receptor type 2)
- ZC3H7B (zinc finger CCCH-type containing 7B)
- MALAT1 (metastasis associated lung adenocarcinoma transcript 1)
- ARID1A (AT-rich interaction domain 1A)
- BRD8 (bromodomain containing 8)
- TP53 (tumor protein p53)
- SLC7A10 (solute carrier family 7 member 10)
- PDGFRA (platelet derived growth factor receptor alpha)
- CYP19A1 (cytochrome P450 family 19 subfamily A member 1)
- MME (membrane metalloendopeptidase)
- CAV1 (caveolin 1)
- JAZF1 (JAZF zinc finger 1)
- NUTM2B (NUT family member 2B)
- SFRP4 (secreted frizzled related protein 4)
- GNRHR (gonadotropin releasing hormone receptor)
- ALK (ALK receptor tyrosine kinase)
- YWHAE (tyrosine 3-monooxygenase/tryptophan 5-monooxygenase activation protein epsilon)
- VIM (vimentin)
- GSTZ1 (glutathione S-transferase zeta 1)
- PHF1 (PHD finger protein 1)
- HDAC2 (histone deacetylase 2)
- PPP4C (protein phosphatase 4 catalytic subunit)
- C10orf67 (chromosome 10 open reading frame 67)
- IFITM1 (interferon induced transmembrane protein 1)
- NUTM2A (NUT family member 2A)
- BCOR (BCL6 corepressor)
- PGR (progesterone receptor)
- EZHIP (EZH inhibitory protein)
